Organism: Nakaseomyces glabratus CBS 138
Source: Gene Ontology annotations
Aspect: biological process
Evidence codes: IEA electronic annotation

Genes annotated directly (1):
- CAGL0J08888g: acts upstream of or within, IEA

Further genes annotated to more specific terms (6):
CAGL0I02464g CAGL0L04136g KAR3 CAGL0I07029g CAGL0M07898g VIP1

GO term: mitotic spindle organization
A process that is carried out at the cellular level which results in the assembly, arrangement of constituent parts, or disassembly of the microtubule spindle during a mitotic cell cycle.
Identifier: GO:0007052
Synonyms: mitotic spindle organisation; spindle organization and biogenesis during mitosis
Parent terms: is a spindle organization; is a microtubule cytoskeleton organization involved in mitosis
Child terms with annotated genes: mitotic spindle elongation (4); mitotic spindle formation (spindle phase one) (1); mitotic spindle assembly (7)
